Organism: Homo sapiens
Source: Harmonizome dataset Reactome Pathways 2014
Set type: pathway

Genes (40):
- FGF6 (fibroblast growth factor 6)
- FGF9 (fibroblast growth factor 9)
- MAPK1 (mitogen-activated protein kinase 1)
- FRS2 (fibroblast growth factor receptor substrate 2)
- FGF10 (fibroblast growth factor 10)
- FGFR2 (fibroblast growth factor receptor 2)
- FGFR3 (fibroblast growth factor receptor 3)
- FGF20 (fibroblast growth factor 20)
- FGF17 (fibroblast growth factor 17)
- FGF22 (fibroblast growth factor 22)
- KLB (klotho beta)
- UBB (ubiquitin B)
- FGF4 (fibroblast growth factor 4)
- UBC (ubiquitin C)
- SPRY2 (sprouty RTK signaling antagonist 2)
- FGFR4 (fibroblast growth factor receptor 4)
- FGFR1 (fibroblast growth factor receptor 1)
- KL (klotho)
- MAPK3 (mitogen-activated protein kinase 3)
- MKNK1 (MAPK interacting serine/threonine kinase 1)
- CBL (Cbl proto-oncogene)
- FGF5 (fibroblast growth factor 5)
- PPP2CA (protein phosphatase 2 catalytic subunit alpha)
- FGF16 (fibroblast growth factor 16)
- FGF8 (fibroblast growth factor 8)
- PPP2R1A (protein phosphatase 2 scaffold subunit Aalpha)
- UBA52 (ubiquitin A-52 residue ribosomal protein fusion product 1)
- FGF7 (fibroblast growth factor 7)
- GRB2 (growth factor receptor bound protein 2)
- FGF3 (fibroblast growth factor 3)
- FGF19 (fibroblast growth factor 19)
- PPP2CB (protein phosphatase 2 catalytic subunit beta)
- FGF1 (fibroblast growth factor 1)
- FGF18 (fibroblast growth factor 18)
- RPS27A (ribosomal protein S27a)
- FGF2 (fibroblast growth factor 2)
- PTPN11 (protein tyrosine phosphatase non-receptor type 11)
- SRC (SRC proto-oncogene, non-receptor tyrosine kinase)
- BRAF (B-Raf proto-oncogene, serine/threonine kinase)
- FGF23 (fibroblast growth factor 23)

Gene set: Negative regulation of FGFR signaling
